microRNA set: Euarchontoglires
Species: Mus musculus
Database: miEAA, MirGeneDB node family precursor

microRNAs (2):
mmu-mir-511, mmu-mir-770
